Organism: Homo sapiens
Source: ENCODE eCLIP, as collected in the RBP Gene Set Collection v1.0
Content: genes whose RNA carries reproducible eCLIP peaks of the protein in the named cell line

Bound RNAs (801):
XRCC5, LINC01089, PGK1, CNBP, DKC1, ATXN10, PDCD6-AHRR, MSN, STAT2, SARAF, SNRPD3, CCT3, NEU1, TXN, PVT1, EI24, EIF2AK1, TLN1, MIMS2, PSMD7, ZPR1, NKTR, HOXC9, CBFA2T3, KIFC2,
SFXN4, SIRT7, PSMD14, H4C8, MAN2A2, SNRPE, SUMF2, RPL4, RBM41, RBBP7, LARS1, SLC45A4, EXOC4, CDYL, LINC00534, ANP32B, RPL22, DEK, MARS1, WSB1, EIF3H, ALDH1A2, COPB1, MCM2, RPL10,
NUP93, UBAC1, YME1L1, MAD2L1, DNMT1, UFD1, RPS12, SSX1, ATP6AP1, H4C5, HNRNPD, LETMD1, FDFT1, SNORD101, WDR6, HSPA1B, SSB, DDX1, KPNA2, NOLC1, COX4I1, NAT9, FLJ46284, ARPC4-TTLL3, HYOU1,
ZNF692, DDX17, AZU1, TRIM52-AS1, ULK1, SF3B3, FBL, CAP1, PDHA1, PRDX6, BCL6, H3-3B, PABPC4, LUC7L3, CPNE1, RUVBL1, CBX3, POLR2C, HSP90B1, NRDC, MICALL2, EPB41, NUP107, MINK1, ACAT1,
DHRS2, KDM1A, ACTG1, AP2A2, BCL2L2-PABPN1, BEX4, SHMT2, GPI, ABO, IER2, IDH2, EPHB4, NDUFB1, CDK5RAP2, TUBB4B, WARS1, UBC, HNRNPH1, ME2, ARHGAP12, PRKAR1A, CENPE, ATP5PB, DHCR24, CFL1,
EIF1, PSMB1, RASSF1, RPL15, ARL10, UTP6, PICALM, ENGASE, LSS, ARFGAP2, AFF1, TXNIP, SEC11A, YOD1, PIP5K1C, RHAG, H2AZ2, GUSBP1, ZRANB2, PSMA2, AGRN, MRPL14, CTNNB1, NUP210, CPOX,
BAHD1, SUGP2, RAC1, DAZAP2, SACK1A, TBCD, EIF4H, ZC3H15, TERF2IP, HNRNPA1, PRPF8, NUP205, THOC2, ANKRD10, HMGN1, NOL11, SREBF2, HDDC2, SRSF5, OGA, FUBP1, VBP1, ABHD16A, DHRS11, PARP1,
LINC02506, GUSBP18, MLLT6, WASF2, DRD4, ARGLU1, STX10, RPL27A, SEPTIN8, PSME1, DLG1, DNAJC8, GOLGA8B, COQ8A, RPS21, NONO, ILF2, SCARB1, DHX15, ERH, PSAT1, IPO11, HSP90AB1, ATP6V1A, PRDX1,
SRSF2, ZFAS1, VDAC2, TMEM181, NARS1, IDI1, G3BP2, C12orf57, RPL31, H4C2, NAP1L1, MPP1, NDUFC1, AP3S1, CHASERR, CBX5, EIF4EBP2, GCN1, PJA2, SLC25A3, CHCHD2, YWHAE, FUS, NDUFA1, LINC02882,
NARF, APLP2, ICAM5, RHOF, CRKL, PNISR, FBRSL1, HMBS, FBXO7, RPL17-C18orf32, RPL24, MOGS, H2AC11, SNRPF, RPL5P1, SEPTIN2, IDH3B, PKM, EIF3B, SNORD3B-1, SLC6A8, H2AC25, RNF213, CRELD1, TOMM70,
NSUN5, HNRNPA2B1, HNRNPK, COX6C, PEDS1-UBE2V1, AAMP, ILF3, HDAC7, SPG11, PRP4K, ATAD3B, KYAT3, ATIC, CTH, AMFR, NGLY1, PPID, EIF1B, PYCR2, ZNF609, EIF3D, H3C4, PRKAR2A, LINC02980, CPNE7,
RPS29, AP2M1, ANXA1, POLR3K, DIABLO, PSMD12, HNRNPC, PSME4, CYCS, ARFGAP1, B3GALT1-AS1, SNHG1, MMS19, GOT2, HOXC6, RGS10, FLOT2, RPL23, NCKAP1L, NUDT3, ELK4, CCT2, CCNL2, PCLAF, PDLIM7,
PGD, ACTN4, HMGB2, COX6B1, RRM1, LY6G5B, VWDE, UQCRB, POLG, ASNS, SOD1, LIG1, GSE1, RBBP4, RPA3, LINC02476, PSMB3, PRRC2B, RPL14P1, LSM2, TMEM161B-DT, FAM117A, NDUFB5, PHKB, NUP214,
GLO1, EGFL7, SH2B1, PLEKHA2, ELOVL5, CACYBP, PDIA6, NDUFAB1, ESYT2, ACSM3, TRIT1, SFT2D1, UQCRH, SEC61G, PABPC1, AHCY, NDUFC2-KCTD14, CTTN, MAT2A, RPLP0, SRSF4, UBE2G2, KIAA1958, PHF1, SND1,
RANBP1, SNHG5, EPCAM, MTREX, HNRNPH3, IARS2, OSTF1, PTGES3, SEC24C, FASN, TET3, INO80C, SIRAL2, TSR1, HMCES, NFATC1, CCDC144NL-AS1, ZCCHC7, ACOT9, VAMP2, FLNC, UBE2V1, ETFA, RPL5, ZC3H7B,
PSMA5, OGT, RHOT2, KHDC4, SNORD91B, BLOC1S5-TXNDC5, TYK2, AKT2, VPS36, MFN2, XIST, RPL13, KDM3A, RCC2, RECQL4, BCCIP, SUPT5H, SUCLG1, KAT2A, H2AC8, PSMB7, SMPD4BP, TPI1, KPNB1, IMMT,
TMBIM6, ZBTB46, HPCAL1, NNT, IGBP1, VDAC3, ATP5MG, SNRPB2, PRKDC, COPA, NUCLEOLIN, PSAP, DPP7, HINT1, GOLGA8A, CASC3, LDHB, ARPC5, TOP2A, AK6, MCCC2, GAS6, MAFG, H2AC6, LINC01029,
SAT1, ATP6V1G2-DDX39B, SUB1, THSD1, CCT8, NEDD8-MDP1, TMEM9, CAPZA1, TUBA1B, MRPS23, CIZ1, STRAP, EDF1, DHX9, CTBP1, CCAR1, PGRMC1, PPM1F, GATA1, KNTC1, LYPLA2, MAP4, COL18A1, UBR5, OSTC,
ATP5MJ, RPS23, TOP2B, GRIPAP1, PPME1, KLHDC10, H2AC15, ZBED5, NFATC3, GABRE, TCERG1, CAPN15, RSRC2, ILKAP, BNIP3, TCP1, NDUFS7, CKS1B, LDHA, RPL34, HIRA, HIGD2A, CAPRIN1, CFDP1, YWHAZ,
OTUD5, HNRNPDL, EIF3M, GATA2-AS1, SAPCD1, PHB1, SEC31A, ANKRD17, SLC19A1, NEAT1, SRRM2, ENO1, YARS1, MRPS18B, POMP, MSH5-SAPCD1, CAMSAP1, OAZ1, MIR3667HG, NUP133, RPL9, JTB, CMPK1, SNHG32, UQCRC2,
CKAP5, NDUFS2, HSPA5, ACSS2, NAMPT, DHRS1, BST2, CLCN7, SON, GPX4, LINC01311, HNRNPU, SPDYA, ATP5F1E, DDX5, CLNS1A, CCT6A, DDX39B, PPIF, ACTR3, SMC4, NPHP4, ATP5F1C, MYO9B, RPL10A,
MLH1, H3C1, MED14, CCNG1, RAB11FIP1, RNF138, POLR2G, CIAO2A, SMG5, PABPN1, CDK10, CHTF18, PPP1CB, ATP5MC3, AIFM1, YWHAQ, LONP1, MBOAT2, DUT, DSCR4, COX7A2, RELN, MAD1L1, VPS35, H2AC12,
COPG1, STMN1, RBMX, CUTA, SNRPC, CPNE3, HNRNPAB, RAN, LSM4, HP1BP3, BSG, CPPED1, RHOBTB3, PPP1CC, PSMA1, TRMT112, TXNDC5, ZNF124, AP2S1, PRDX3, BIRC5, MRPS18C, SDF4, ADPGK, MDH1,
FARSA, EPRS1, TTLL3, VEGFA, TRMT2A, ATXN2L, PHB2, DLD, DAZAP1, TRPC4AP, PRSS21, RAD21, HSP90AA1, RNU7-1, TRIM28, NCAPG2, NSUN2, HSPA1A, ARID1A, ATP6V1H, ZKSCAN1, OCIAD1, RPL27, SLC7A5, CLTA,
TYMS, ZFPM1, RPS14, SCAP, GAR1, NDUFB2, RPS3, FANCL, RCCD1, TALDO1, SRSF3, TIMM23, SLC25A37, PDXDC1, RPL17, PLEKHB2, SEMA4C, H2AC4, VCP, AP1B1, DYNC1H1, MAZ, EIF4A2, CHMP5, SRP9,
RTF2, KCNJ6, EEF1E1-BLOC1S5, CMAS, HNRNPM, PFKP, PARK7, PIEZO1, POM121, PIAS4, CCDC14, ANO9, RBM3, FECH, EIF2S2, HNRNPA3, HSPA8, GARS1, IARS1, NCOA4, RNF5, COX8A, STAG2, ACTR2, THYN1,
EMD, FAM209A, TAF15, C22orf39, ATP6AP2, CALM2, CERS5, CNOT1, NDUFC2, IPO5, DNAJC9, PRKCB, KDM4B, PSMA4, MCM6, FLNB, SLC25A5, H2AZ1, ARPC2, PTBP1, PDCD6IP, STXBP5, TAF9, HUWE1, GALNT12,
MTCH1, MARCHF6, BLMH, SNHG16, MACROH2A1, SMC1A, GALK2, EEF1E1, LRPPRC, XRN2, YDJC, SEC13, SRSF7, SRPRA, ATP5F1A, FBXW4, EFTUD2, PSMB5, EIF4A3, RSRP1, ST13, KHDRBS1, ACSF3, HSPD1, IGF2,
MRRF, FAM229A, HBD, EPIC1, PDCD6, ZFYVE27, TOM1, SRSF9, RHOA, CLTC, HADHA, PRC1, MAGEA12, KIF2C, STAT5A, EEF1A1, CCT4, SRSF1, ECPAS, KLF3, HTATSF1, UBB, MKRN2, CPED1, ATP5F1B,
H2AC13, USP14, UBE2I, DVL3, PCGF3-AS1, CCDC134, EWSR1, LAS1L, ADARB1, SF3B1, TCF25, NEDD8, SMS, CDC45, F11R, TUBA1C, MCM3, AHNAK, HK1, PPA1, HNRNPA1L3, PSMA6, TAL1, VAT1, RPS27A,
CHD1L, SDHA, ADAMTSL4, EPS15, NSD2, MDH2, ACP1, TMC6, SCCPDH, SLC25A6, CSNK2A1, GAS5, INS-IGF2, CSAG4, HSPA9, MMADHC, UBAP2, CCT5, TIAL1, NSUN5P1, GGT7, OXCT1, UBE2B, SEC61B, GGCT,
GRHPR, PPIA, RBX1, DLK1, RANBP9, NAE1, SNORD91A, TUBB2A, PPIL2, THAP9-AS1, OAT, IST1, PSMD1, RILPL1, DDB1, FHOD1, ACLY, SNHG6, PGGHG, XPO1, FAM53B, PLBD2, HAT1, GHITM, EIF5B,
ODC1

RNA-binding protein and cell line: NOLC1 K562
